Organism: Drosophila melanogaster
Source: Alliance of Genome Resources curated wild-type expression

Genes expressed here (3):
- Ugt36A1 (UDP-glycosyltransferase family 36 member A1): (adult stage, in situ reporter) PMID:20011537
- Pdf (Pigment-dispersing factor): (adult stage, immunohistochemistry) PMID:8276996
- dimm (dimmed): (adult stage, in situ reporter) PMID:20011537

Structure: small adult Pdf neuron of abdominal segment
Adult Pdf neuron of the abdominal neuromere with a smaller cell body than the large Pdf neurons that are located more ventral and anteriorly (Helfrich-Forster, 1997).
Identifier: FBbt:00100183
Parent terms: is a Pdf neuron of abdominal neuromere
